Organism: Mus musculus
Source: MSigDB 2026.2.Mm, Mammalian Phenotype Ontology

Members (22):
- Spart (spartin)
- Asxl1 (ASXL transcriptional regulator 1)
- Slc2a9 (solute carrier family 2 (facilitated glucose transporter), member 9)
- Uox (urate oxidase)
- Dll1 (delta like canonical Notch ligand 1)
- Urah (urate (5-hydroxyiso-) hydrolase)
- Scube3 (signal peptide, CUB domain, EGF-like 3)
- Wwox (WW domain-containing oxidoreductase)
- Phkb (phosphorylase kinase beta)
- Umod (uromodulin)
- Nrsn2 (neurensin 2)
- Brd7 (bromodomain containing 7)
- G6pc1 (glucose-6-phosphatase catalytic subunit 1)
- Pxmp2 (peroxisomal membrane protein 2)
- Abcg2 (ATP binding cassette subfamily G member 2 (Junior blood group))
- Slc17a3 (solute carrier family 17 (sodium phosphate), member 3)
- Lepr (leptin receptor)
- Edn2 (endothelin 2)
- Pitx3 (paired-like homeodomain transcription factor 3)
- Chd7 (chromodomain helicase DNA binding protein 7)
- Jak1 (Janus kinase 1)
- Etv6 (ets variant 6)

Gene list: MP_INCREASED_BLOOD_URIC_ACID_LEVEL
greater concentration in the blood of the final oxidation product of purine catabolism in humans and primates, but which in rodents and most other mammals is normally is further oxidized by uricase to allantoin that is excreted in the urine
Exact source: MP:0008821
